# ARNT (aryl hydrocarbon receptor nuclear translocator)

Organism: Homo sapiens
Source: ChIP-Atlas target genes
Method: ChIP-seq peaks within 1 kb of the transcription start site, averaged over public experiments; at most 1,000 genes are listed

Genes ranked by mean peak score (1000):
NARF, LRP2BP, ANKRD37, ALDOA, ENO1, PDK1, BNIP3L, PGAM1, LDHA, ARLN, ZNF292, P4HA1, KDM3A, PFKFB4, SLC16A3, BNIP3, PLOD2, SEC61G, KDM4B, PNRC1, HILPDA, RLF, FAM162A, MIX23, AK4,
PPP1R3C, PGK1, DARS1, GTF2IRD2B, CLK3, RBPJ, EGLN1, POFUT4, LONP1, CATSPERD, BHLHE40, NOL3, HK2, CYP1B1, ALKBH5, GAPDH, RNMT, MIMS1, VKORC1, TNIP1, STC2, FEM1C, P4HA2, OXSM, NGLY1,
DENND1A, PSMA1, DDIT4, INSIG2, PPFIA4, NFE2L2, NUDT18, PGM1, MIF, FBXO42, GBE1, ERO1A, WSB1, COX20, HK1, SLC35E1, AKAP10, ZBTB25, ZBTB1, NAMPT, ENOSF1, ATG9A, ANKZF1, NAT10, BCKDK,
ZC3HAV1L, HDHD5, AK2, SOS1, SCD, PFKL, VDAC1, KCTD11, SLC2A1, CGGBP1, GTF2IRD2, IPO13, CTDP1, ZNF654, ASPH, KDM4C, TMEM45A, POU2F1, P4HB, GUK1, ZNF653, TMEM248, SNAPC3, MPI, CTDSP1,
DEAF1, WDR54, C2orf81, PPP4R3B, TPRA1, TPI1, SAP30, NCKIPSD, CYREN, RAPGEF6, NUP58, WDR45B, ENO2, PPP1R3E, LOC100289561, XXYLT1, TENT4A, SIAH2, FNTB, DDX41, IFT70A, VGLL4, MXI1, TMEM18, TFRC,
USP32, PPP1CB, TPD52, CCDC107, SMAP2, OSMR, HAGH, FAHD1, B9D1, MAPK7, TRIM37, PTTG1IP, TMSB10, KRCC1, ACBD6, RYBP, IBA57, TRMU, OXSR1, TRIT1, DTWD2, CA9, TBC1D22A, POM121C, FAM234B,
NIBAN2, MAP3K2, YEATS2, VDAC2, DRC9, FBL, ZNF770, HPCAL1, PTGES3, MGAT5B, APOLD1, TMEM144, WRNIP1, R3HCC1L, RIOK3, PKM, PPAN-P2RY11, PPAN, GPT2, TULP3, RELL2, HDAC3, LY6K, LMLN, UFSP2,
CCNG2, SLC7A5, MNMIP1, PLEKHA2, ZNG1E, POM121, RNF187, RORA, CDC73, KXD1, ALDOC, DHRS13, ITFG2, UBE2V2, NREP, MTCH2, RIPK4, CABIN1, FKBP9, ABCB6, GPN3, FAM216A, GET4, CLK2, SERTAD2,
ZNG1C, CLPB, UBE2D3, TOMM20, MAGOHB, VAPB, CISD2, PPME1, C2CD3, USP28, RNF19A, DDX50, NCOA5, SEC24A, H4C16, CASC3, AGPAT5, HELZ, TBC1D9B, TOP3A, SMCR8, EIF3D, HES1, MAFF, KDM2B,
PICALM, WDR89, FAM13A, SMAP1, CRKL, WDR62, THAP8, ARRDC2, GPR146, TET2, ATRN, PFKP, CPOX, ZNG1F, GOLGA1, HSPE1-MOB4, HSPE1, HSPD1, ATP5PO, TPR, ODR4, POLL, DPCD, SLX1B, SLX1A,
BOLA2B, BOLA2, ZNF217, PNPLA8, HM13, HERC3, KMT2E, CIART, PAM, RXRA, GDF5, CEP250, SYDE1, ODAD1, DHX40, NCOA7, PDK3, RAVER1, KRR1, TRIM33, TMED7-TICAM2, TMED7, ATXN7, PDXP, THOC7,
CSRNP1, RELA, NFIL3, NOCT, MRPL17, USP37, CNOT9, GRPEL1, TBK1, BOLA2-SMG1P6, HSPA9, AGGF1, ZNHIT1, PLOD3, SRSF4, BRK1, HMGCL, FOXD1, EED, SLX9, RUVBL2, GYS1, NRF1, TANC2, SPATC1L,
DTD1, PPP1R16A, NT5C, ZNF160, RNF24, DENR, EEF1AKMT4-ECE2, EEF1AKMT4, ALG3, S100A10, TRIOBP, ARHGAP45, MTLN, PRICKLE3, RUNX1, EPOP, DDT, SPRY1, SRSF7, RIMKLA, SRSF3, EIF4A1, PRELID2, STK32C, LRRC27,
ZNG1B, FGF11, SLC25A36, PCBP1, ZNF33A, KAT6B, SPIDR, SSH1, VLDLR, DUS3L, TRAM1, TNFRSF10D, STC1, NEBL, KANSL1, MALT1, RAB21, SMC2, ZC3H10, ACOT6, PDIA6, CBX5, DYRK1B, ADPRS, SEPTIN7,
ZNF544, MTRNR2L8, CSTF1, AURKA, SMARCC1, LNPK, EMC9, LRRC37A3, RELT, RNF145, ARID2, ZNF84, RAB6A, JUND, FBXO31, FAM168A, FOSL2, SYTL2, PTDSS1, MTERF3, SLC6A6, DDTL, TK1, CNOT2, AVPI1,
DNAJC30, BUD23, PLIN2, CDK4, FGGY, TCAF2, TOMM40, MBD3, EIF3B, MAP1LC3B, SUN1, PPP4R2, RDH11, MZF1, ZNF337, SLC31A1, FKBP15, PPP1R21, MIB2, UBE2Q1, TBC1D32, CYCS, BHLHE41, TMEM14B, YWHAG,
PUS7, TLCD3A, EIF4A3, SYNC, PRMT2IP, SMYD2, COX5A, RAB20, PPP2R5B, FAM156A, TIMM21, FBXO15, UBE3C, DIPK2A, VEGFA, RPS8, ZNF395, PKD1, ATG10, CANX, INTS13, FGFR1OP2, FAM156B, CNOT8, FAM219A,
PPP1R13L, EXOSC5, BCKDHA, NMNAT1, LZIC, SLBP, THEM6, GPRC5A, STK25, RPL3, HIF3A, AP4E1, RABL3, GTF2E1, MINDY2, LRP1, PATL1, PRR7, ADORA2B, PARP16, ZNF596, IMP3, PSMC4, DOT1L, NDUFB8,
CITED2, IMMP2L, SH2D4A, UBA6, LSM12, SERGEF, SPRYD7, TDP1, FAM117B, ZCCHC3, SERTAD1, MTRNR2L2, DOCK7, JARID2, HEXA, ATP2C1, DUSP3, RSPH3, CHSY1, SFXN2, ARL3, LGALS8, EIF4H, RASSF1, PTGES2,
RBM8A, DMTF1, FIGNL1, DENND4B, PTP4A2, TAOK1, SMYD3, PIGA, CFLAR, XPNPEP1, FBXO17, ADAR, EPC1, LPIN3, GPR160, WDFY2, RNF181, USP34, PRKAA2, JAK1, NPPB, OPA3, HSP90AB1, THUMPD3, PPID,
MZT2A, RUNDC1, PTGES3L-AARSD1, PTGES3L, CCL28, KCNK3, TPT1, SNX11, ARL4A, PPP1R3B, ABCC1, SKIC8, EMSY, FAM168B, TMEM263, WDR93, PEX11A, RAN, NEK7, BOLA3, RBM43, FANK1, INTS1, ZNF598, ZNF8,
RBL1, EOLA1, PAICS, NUDCD2, HMMR, SULT6B1, CEBPZOS, IFT38, ZNG1A, NIM1K, CCDC86, TMEM250, KCNN1, ADAM17, SMS, RMI1, HNRNPK, CLPX, SPICE1, ABCF1, LAMTOR5, SFXN1, ETS1, LSM5, ZKSCAN2,
UNC13B, NIPA2, CELSR3, KDM7A, TCFL5, RPS6KA4, RNF217, TFB1M, TFAP4, POLR2H, PDCD6IP, FAM174C, ZNF611, RUSF1, PLCXD1, RBKS, BABAM2, ARFGEF3, TEN1, ACOX1, TYMSOS, TYMS, NRN1, RBX1, CUTA,
PRDX4, LRRC59, ABCA3, DDX18, RAB11FIP5, EPB41L1, FASTKD4, SNRPE, PACSIN2, CIPC, TRIM9, ZBTB35, ATP13A2, HIPK3, MRPL45, LYSMD3, ARL6, MSH3, DHFR, RETREG2, CNPPD1, NME1-NME2, NME1, LARP1, RNF2,
ZNF114, DYNLL1, CFDP1, RAD51B, UPRT, SPOPL, PDPR, XRRA1, SPCS2, GARS1, LHPP, LSM14B, AVL9, WDPCP, MDH1, PPP2R1A, ZNF891, ZNF10, LGALS1, STAT6, KDM2A, ZNF432, SLC25A26, ZZEF1, CYB5D2,
RIT1, CDK7, SCAP, MUC1, NEDD4L, PPP1R3G, AHCTF1, NPM1, ZNF37A, ARHGEF7, EIF5A, LZTS2, ZNF331, LUC7L3, SRSF1, ETV3, SMAD9, PREP, SZRD1, DIXDC1, SYMPK, MTHFR, CLCN6, TXNDC17, KIAA0753,
ZNF652, CAVIN3, PAFAH1B1, TTC21B, MED11, DNAJB2, ADAP1, DST, SPCS1, GLT8D1, KIFC1, ZBTB37, C5orf15, COQ7, ARK2C, C5orf24, AJUBA, WNT2B, FAM13B, KDM5C, NANP, RFESD, RNF126, IKBIP, APAF1,
PCBP3, SF3B2, TAF15, FOXN3, PSMA7, GZF1, CCDC110, ZCCHC8, IP6K1, DBNL, AGRN, TLE1, SGO2, DPY19L2, ROMO1, NFS1, METTL26, POLI, SS18L1, MT1X, LOX, RCOR2, SAMTOR, DDX42, CCDC47,
PHACTR4, ESCO1, SNX14, ELP3, ZNF581, PEX3, ADAT2, RCOR1, UNK, FASTK, SNAPIN, WDR26, KNTC1, FOXA3, HNRNPDL, ENOPH1, SRD5A3, FGFR1, KLHL12, BRD4, PDIA3, ALG9, PAAF1, COA4, CDCA7L,
ARHGEF37, CORO1C, CKAP2L, DYNC1H1, PIAS1, RNF227, LPP, ADGRL1, SRI, ZBTB2, ZSWIM5, MRPL39, DHX15, XPO6, ABT1, NFE2L1, PFKFB3, MXRA7, EPS15L1, CTDSPL2, TMEM179B, IMMT, AKAP1, MTR, NCOA3,
PINX1, FADS2, ZNF398, TSKU, TSR1, SGSM2, MAPK6, CEP350, PIK3R3, FHIP1A, BPNT2, TLN1, CREB3, EID1, GOSR2, CDKN2C, ZFP62, TMEM214, PPP3R1, MAML1, HNRNPL, MTHFD1L, DHRS3, STBD1, RAMAC,
ANKRD12, HPRT1, XPR1, PYGL, PAQR7, DNAJC5, CRLS1, ISG20, LARP4B, GEMIN8, PES1, ARFGEF2, ALDH18A1, MAN2C1, MAP3K8, CRYBG3, ERCC6, TTC9C, SLC60A2, HNRNPUL2, PHF20, KMT2A, BTG1, RNF7, RNF122,
ZNF511, TUBGCP2, ASL, CBX8, KHDRBS1, DERL1, ZNF425, DTNA, DDHD2, GOLGA8A, ZNF12, DAG1, PET117, KAT14, SGF29, B3GNT4, TBX2, SRP9, INSIG1, PARK7, TRIM52, TFG, MAP2K1, LMNA, PAIP2,
HOXA13, MRPL28, R3HDM2, MLH3, THOC6, HCFC1R1, WNK3, HNRNPD, EPRS1, RBFOX2, TNFRSF14, ZNRD2, IER3, PCGF5, HEMK2, RRAGD, COQ9, CIAPIN1, WWC2, ERCC6L2, APLN, PLAAT1, LAMP1, PRDM10, BMI1,
METTL1, EEF1AKMT3, AGTPBP1, ZNF148, NEURL2, CTSA, NMRAL1, HMOX2, TGFBR1, PAFAH2, DCBLD1, SEC63, PLD6, USP6NL, SREK1, TESK1, SNX3, PTPRD, SURF4, SURF6, RNASET2, TSNAX, PARPBP, NUP37, FAM174A,
GORASP2, MYL6B, ANAPC5, GADD45GIP1, ZFP64, CFAP36, PER2, SLC35A4, APBB3, TOB1, HECTD1, GNB4, PRKCE, FUT4, PCF11, MEA1, KLHDC3, SEC24C, TFPT, PRPF31, ZNF23, PTGER4, TTLL12, MMP24OS, MMP24-AS1-EDEM2,
BIRC7, LIMD1, SLC41A1, CAPN7, SRP54, MSANTD3, IFT56, DUSP1, ZFP69B, FBXO21, CROCC2, PRKRA, PJVK, AIG1, NR3C1, METTL23, JMJD6, LIMA1, NBN, UBC, EFEMP2, SEMA3B, FBXL14, VEGFB, SNX10,
ATF3, SPRED1, RABGGTA, GAD1, LRRC58, PHC2, NUF2, AAAS, SDK1, H3C7, TMEM87B, NUCLEOLIN, TCP11L2, B4GAT1, LRP12, KCTD9, CDCA2, RPS29, ARL10, GMPPA, PMS1, ORMDL1, TRPM7, ABCA5, CDON,
TICRR, GAN, BOK, ZNF589, CSRP2, ZNF141, VCF2, ANKRD13C, POR, BIRC6, NOTCH2NLC, ASCC3, C21orf58, SCAF11, GRSF1, PRKRIP1, MPDU1, LOC100996842, RMP64, PARD6B, GMCL1, LOC100287896, LIPT2, H3C15, H3C14,
H2AC19, H2AC18, ZNF562, MAD1L1, OBSL1, AFAP1L1, TUBA1B, PDE8A, YPEL1, HOMER1, NELFCD, GLE1, STAG1, GAS2L3, MRPS23, SSBP2, RPH3AL, FTL, BARD1, PPP1R8, DCAF13, MMACHC, CCDC163, PTP4A1, MAP3K9
